# aspartyl-tRNA aminoacylation

Organism: Candida albicans SC5314
Source: Gene Ontology annotations
Aspect: biological process
Evidence codes: IBA biological aspect of ancestor

The process of coupling aspartate to aspartyl-tRNA, catalyzed by aspartyl-tRNA synthetase. The aspartyl-tRNA synthetase is a class-II synthetase. The activated amino acid is transferred to the 3'-OH group of an aspartic acid accetping tRNA.

Genes annotated directly (2):
- CAALFM_C104030WA (aspartate--tRNA ligase): involved in, IBA
- DPS1-1 (aspartate--tRNA ligase): involved in, IBA

Identifier: GO:0006422
Parent terms: is a tRNA aminoacylation for protein translation
